# Brain - Caudate (Basal Ganglia) Male 70-79

Organism: Homo sapiens
Source: Enrichr library GTEx Tissues V8 2023
Set type: genes expressed above or below average in a tissue or tissue sample
Resource: https://gtexportal.org/home/

Up-regulated or higher (100):
NGEF MC4R KCNN3 RGS14 IL17D WDR49 OTOF CHAT DRD1 ARPP19 GABRB1 HRH3 GRM3 VAX1 GPR75 TNIK ACBD7 C4orf50 NTRK2 NTSR2 SCN4B HPCA SLIT1 NDP GPR88
CACNG4 HS3ST5 SLC1A2 PCP4L1 KIRREL3 CNMD CTXN1 RASD2 GABRG1 MLC1 CORT PPP3CA RLBP1 SYNDIG1L NKAIN3 GPR6 HEPACAM GPR143 RGS20 CDH20 PCDHGB1 NCDN ATP1B2 DACT2 ALDH7A1
RANBP3L ARPP21 RESP18 AQP4 GNG7 LGI1 ANO3 ENTPD3 DLX6 PPP1R1B POU3F4 HTR6 TAC1 DRC11 GBX2 PTPN5 STON2 LIX1 PCP4 MAPK4 SLC9A7 SP9 SPEF1 ANKRD34B STRIP2
CABLES1 CPE KCTD17 LRTM2 LRRC10B SIX3 ETNPPL PDE1B NHLH1 SLC24A2 CYP46A1 TRIM77 ONECUT2 NR2E1 PSD2 GABRA2 GPC5 KCNH4 PON2 RIC8B MEGF10 RGS9 C1orf87 JAKMIP1 SLC25A23
